Set: PMC3218884__F4
Species: Homo sapiens
Database: Harmonizome dataset PFOCR Pathway Figure Associations 2023
Description: Signalling network of proteins identified as major targets of autoantibodies in patients with unidentified ANA (Pathway Figure Optical Character Recognition, )
Study: PMC3218884
Link: https://pfocr.wikipathways.org/figures/PMC3218884__F4.html
Set type: pathway

Genes (14):
CALR, DEK, FUS, HDAC2, HNRNPA1, HNRNPL, KHSRP, LMNA, PCBP2, PROX2, RB1, RBBP4, SOD2, VIM
